# FOXO4 (forkhead box O4)

Organism: Homo sapiens
Source: ChEA3 tissue library, all tissues
Content: genes co-expressed with the factor in samples of this tissue

Co-expressed genes (300):
FKBP8, WDTC1, DMTN, RBM38, R3HDM4, EHBP1L1, YPEL3, ABTB1, PBX2, DYSF, ARAP1, STAT5B, RXRA, ZER1, PHOSPHO1, NADK, STK40, IQSEC1, RNF10, PRKACA, ARRB2, ZDHHC18, GRK2, GYPC, KLF13,
MYO1F, MED25, TNFRSF10C, VSIR, SMAP2, GLT1D1, CTDSP1, FAM53B, PPP3R1, VASP, SUN2, NFAM1, FMNL1, BCL2L1, TREML2, NATD1, CEACAM3, XPO6, DGKZ, NBEAL2, UBXN6, WAS, SH3BP5L, WBP2, NCF1B,
GRK6, PPP1R9B, APOBR, TFE3, HBA1, FPR1, ATXN7L3, ZNF865, DNAJB2, ABCA7, CXCR1, CSF2RB, UPF1, TRAPPC14, NCF2, SLC25A39, ADIPOR1, USF2, LRP10, BCL6, MNDA, ARHGAP45, SLC25A37, YBX3, ALOX5,
FRAT1, DNM2, ANK1, EFHD2, LILRB3, GMIP, THEMIS2, MMP25, PLEKHM2, MINK1, SIGLEC5, GNAI2, HBA2, HCK, ARHGAP30, IGF2R, VNN2, TLE5, TLN1, CXCR2, SEC14L1, PADI2, SPI1, AC018755.18, TSC22D4,
PACSIN2, ITPK1, STAT6, RASSF2, TLR8, ATG16L2, P2RY13, ADGRG3, MAP3K3, EPB41, TNK2, CDC34, FPR2, IL17RA, ADAM8, CHST15, ADGRE5, GPSM3, CBX7, LRCH4, NCF1, ULK1, MKNK2, CFP, AP5B1,
PLCB2, MARCHF8, DENND4B, TGFB1, SLC45A4, ISY1-RAB43, PICALM, MARK2, OR2W3, CCR3, WDR81, ADGRE3, PRKCD, ARHGAP27, PREX1, SSH2, FBRS, USP19, PTK2B, SH3BP1, MARF1, EPB42, ZNF592, FRAT2, CYTH1,
FGR, DPEP2, CCDC69, MXD1, HBB, ITM2B, SIRPA, CSNK1G2, MEF2D, LRRC25, EVI2B, PACS1, CCDC88B, HBM, PNPLA6, CAMTA2, SECTM1, CIC, ATG2A, HLA-E, FLOT2, NCF1C, FBXO7, TECPR2, CYP11A1,
ARAP3, GMPR, RIPOR2, STK11, MIMS2, CTDSP2, CDC42SE1, RARA, SIRPB2, ARHGEF2, MCL1, MYO18A, SBF1, PPP1R12C, SLC6A6, TFEB, PPP6R1, ELF4, TYK2, HCLS1, HDAC5, RAPGEF1, DCAF15, LYN, TXNIP,
RGS14, CSF3R, ARHGAP9, WIPF1, MAN2A2, SHISA4, SELPLG, KHNYN, AKNA, ACSL1, FAM157A, STXBP2, UBN1, TRANK1, FGD3, ZNF710, REXO1, LILRA1, FCGR3B, NCOA4, ANAPC2, JAML, ICAM3, TMEM127, CSK,
ITGAX, ARHGEF1, SORL1, PROK2, WNK1, UNC13D, RPS6KA1, SIRPB1, OGDH, SIPA1, ANXA11, HLA-B, MFN2, PBXIP1, BAG6, ARHGEF18, FURIN, OSBP2, MSRB1, LRRK2, RNF166, NIBAN1, RIN3, HRH2, XPO7,
CORO1A, RASGRP4, SLC12A9, CTDNEP1, MID1IP1, HCG27, DOK3, CPPED1, RNF123, PIK3CD, TCIRG1, AQP9, NLRP1, DHX34, NUCB1, MYO9B, OGFR, PLBD1, CYTH4, SBNO2, CTSS, IL6R, ESRRA, KAT2B, STRADB,
CALCOCO1, TLR9, PADI4, DCAF12, ELL, GSK3A, CDKN1B, CLASRP, PIM1, CD300LB, OGFRL1, NCF4, ADD1, HLA-C, ILRUN, RASGRP2, ABHD17A, TMEM164, KDM6B, ARHGAP4, KIAA0513, ARHGAP25, RAB5B, HIRA, ARHGEF11
